Organism: Gallus gallus
Source: miRDB v6.0
Method: targets predicted by MirTarget, scored from 50 to 100; a score above 80 is most likely real

Predicted targets, score 80 to 90 (26):
ABHD12, ATAD5, CCDC59, CYSLTR2, EOLA1, EYA4, FARP1, FAT1, GARS, GPRC5B, KCNA6, LIPT2, MTMR9, MYH9, NOL4L, NPTX2, PCASP1, RNPC3, ROBO2, RTN4RL1, SH3PXD2A, SLC2A9, SLC4A10, SLC6A4, STIM2,
ZNF652

Predicted targets, score 90 to 100 (7):
- ADGRL2 (adhesion G protein-coupled receptor L2)
- CHSY3 (chondroitin sulfate synthase 3)
- FNDC3B (fibronectin type III domain containing 3B)
- IPO5 (importin 5)
- SOGA1 (suppressor of glucose, autophagy associated 1)
- WDSUB1 (WD repeat, sterile alpha motif and U-box domain containing 1)
- ZBTB48 (zinc finger and BTB domain containing 48)

Transcript models since retired from RefSeq, score 80 or more (40):
XM_001235109, XM_004935990, XM_004942264, XM_015274333, XM_015274336, XM_015274341, XM_015276013, XM_015279877, XM_015281080, XM_015281935, XM_015281936, XM_015285129, XM_015285561, XM_015285562, XM_015285563, XM_015285564, XM_015287736, XM_015291661, XM_015292278, XM_015294793, XM_015294795, XM_015294798, XM_015294906, XM_015294907, XM_015297713,
XM_015298528, XM_015298532, XM_015298535, XM_015298548, XM_015298556, XM_015298560, XM_015298564, XM_015298573, XM_015298594, XM_015298603, XM_015298609, XM_015298613, XM_015298618, XM_015298628, XM_420680

microRNA: gga-miR-7441-5p
